Transcription factor: ELF4 (E74 like ETS transcription factor 4)
Species: Homo sapiens
Database: ChEA3 tissue library, retina
Content: genes co-expressed with the factor in samples of this tissue

Co-expressed genes (300):
PIEZO1 MYO1C SLC25A43 FLII SHKBP1 TICAM1 BCL9L KIF1C CDC42EP1 FOSL2 IQGAP1 ANXA11 EIF4G1 AGRN CANT1 SLC16A13 LATS2 MGAT4B VAMP3 MYL12A ULBP3 ARHGEF10 RIN3 ACO1 MYADM
ZDHHC7 LRP10 GNG12 RNPEPL1 REXO1 SYDE1 LAMP1 TNFRSF10B ARPC2 EHD1 PPP6R1 ASCC2 RRAS SEC61A1 GNB2 KCNJ5-AS1 VASP RASSF3 MBOAT7 TMBIM1 MSN LGALS2 TBXA2R TLN1 P4HB
TRADD LASP1 SPR DGKZ RAI14 COTL1 SLC35A2 RNPEP LRRC8E ATL3 PNPO PRKD2 VANGL1 POFUT1 MAP2K3 ZYX RAB34 ADAM9 C3orf52 PLEC GCSAM PTBP1 MET PARP4 CHMP4C
IRAK1 RELA FLNA NECAP2 MAPKAPK2 DAG1 FAM120A RAB32 GNA11 ARHGDIA CGB7 CYFIP1 MAP7D3 STK11 DSG2 NCLN INPPL1 TMEM102 CNOT12 PCNX3 AC093616.4 ACTN1 CNN2 TRIP6 PCYT1A
ERGIC1 EPHB4 SCAF1 CAPN1 TRIP10 UHMK1 RRAS2 HDAC7 TOR4A ANKRD52 CALU RGS19 ADAT3 RAVER1 FHL3 HDLBP FLNC TRABD AJUBA PPP1R13L GNPNAT1 DAP ANXA5 SGMS2 PLOD3
PXDC1 MYL12B CLCF1 PTPN14 TAGLN2 SH3GL1 TUBB6 STT3A AP5B1 PLEKHM2 ITPRIPL2 PABPC1 WASF2 SLC39A1 SH3KBP1 CAPN2 CIB1 DAPK3 PPM1F CSNK1D ZC3HAV1 SLC35C1 GNA12 TRIM5 CCDC102A
DPP9 ELL HLA-A EPN1 NHSL3 PLIN3 RGL3 RAC1 TEAD4 ELOVL1 DOCK5 CLIC1 SYPL1 SUCLG2 EXT1 PAWR RHOA NANS RAB11FIP5 HSPB1 LRRFIP1 ELK3 SOAT1 BCAR1 PDGFC
CALR FNDC3B EZR ARPC1B DHX37 CELSR1 EHBP1L1 POMGNT1 NPLOC4 PFN1 ILK AGPAT2 COPG1 CD99 CTTN PVR MYH9 ASAP1 CBX6 MCU MAP3K11 ANXA3 PPP1R9B NKX3-1 MICE
SURF4 SLC38A12 PKN1 NACC1 AKT1S1 VARS1 HEBP1 PHLDB3 ARHGAP17 BAX ITGA3 TBC1D2 TTC7A TMEM259 SLC52A2 BCL2L12 C11orf24 CCDC9B ANXA4 SNX7 WDR1 LTBR KRT18 ENTREP3 XPO6
RUNX1 EPOR SAMD4B MLXIP NFKB2 RHBDF1 SMAD3 RAB43 MICALL1 CCDC137 SDC4 POFUT2 ETS1 ULBP2 SWAP70 SIX5 CD2AP KDELR2 SLC50A1 IL17RA CMTM1 CEBPB MAGT1 SZRD1 CPNE2
TWF2 REXO2 KLHL36 MSANTD3 ELK1 DLC1 SELENON INPP4B ARHGEF1 KIF7 SIPA1 ACOT9 NDST1 STX11 EDEM1 SLC10A3 KHSRP CHPF2 GRWD1 CTNNA1 PROCR TES JHY NFIC RAB29
DDOST KRT80 EPHA2 LOXL2 SH3RF2 FDXR BRI3 TFE3 ZDHHC8 VPS4B RHOC CAP1 DDA1 RHBDF2 ITGB5 TAX1BP3 LDLR PDXK TYK2 C17orf67 PTPN1 NEK6 MYDGF TMEM63A SEPTIN9
